Organism: Homo sapiens
Source: Harmonizome dataset DGIdb Drug Targets 2026
Set type: drug
Association: protein-drug associations by data aggregation and curation
Measurement: association by data aggregation

Genes (7):
PKM, HIF1A, HSD17B10, MAPT, TP53, CYP1A2, CYP3A4

Gene list: CIS-RESVERATROL
Link: https://dgidb.org/results?searchType=drug&searchTerms=CIS-RESVERATROL
